Phenotype: resistance to chemicals: decreased (prodigiosin)
Species: Saccharomyces cerevisiae S288C
Database: Saccharomyces Genome Database phenotype annotations
Parent terms: is a resistance to chemicals: decreased

Genes whose perturbation gives this phenotype (1):
- IRE1 (bifunctional endoribonuclease/protein kinase IRE1): null, classical genetics, increased growth inhibition zone using an inhibition circle assay PMID:38534732
